eukaryotic translation initiation factor 3 complex
Gallus gallus, Gene Ontology annotations

A complex of several polypeptides that plays at least two important roles in protein synthesis: First, eIF3 binds to the 40S ribosome and facilitates loading of the Met-tRNA/eIF2.GTP ternary complex to form the 43S preinitiation complex. Subsequently, eIF3 apparently assists eIF4 in recruiting mRNAs to the 43S complex. The eIF3 complex contains five conserved core subunits, and may contain several additional proteins; the non-core subunits are thought to mediate association of the complex with specific sets of mRNAs.

Identifier: GO:0005852
Synonyms: eIF-3; eIF3
Parent terms: is a protein-containing complex; part of cytoplasm
Child terms with annotated genes: eukaryotic translation initiation factor 3 complex, eIF3e (2); eukaryotic translation initiation factor 3 complex, eIF3m (6)
Aspect: cellular component
Evidence codes: IBA biological aspect of ancestor; IEA electronic annotation; ISS sequence or structural similarity

Genes annotated directly (4):
- EIF3E (eukaryotic translation initiation factor 3 subunit E): part of, IEA; ISS
- EIF3H (eukaryotic translation initiation factor 3 subunit H): part of, IEA; IBA; ISS
- EIF3J (eukaryotic translation initiation factor 3 subunit J): part of, IEA; ISS; IBA
- EIF3L (eukaryotic translation initiation factor 3 subunit L): part of, IEA; ISS; IBA

Genes annotated directly: part of, IEA (5):
EIF3I, A0A8V0X7S3, EIF3F, A0A8V0X4N2, EIF3A

Genes annotated directly: part of, IEA; IBA (5):
- EIF3B (eukaryotic translation initiation factor 3 subunit B)
- EIF3K (eukaryotic translation initiation factor 3 subunit K)
- EIF3D (eukaryotic translation initiation factor 3 subunit D)
- EIF3G (eukaryotic translation initiation factor 3, subunit G)
- EIF3M (eukaryotic translation initiation factor 3 subunit M)
